# autosomal recessive limb-girdle muscular dystrophy type 2I

Organism: Homo sapiens
Source: GenCC gene-disease validity submissions

Genes (1):
- FKRP (fukutin related protein): strong (autosomal recessive, Ambry Genetics); strong (autosomal recessive, Labcorp Genetics (formerly Invitae)) PMID:11592034 PMID:12707425; definitive (autosomal recessive, Laboratory for Molecular Medicine); supportive (autosomal recessive, Orphanet) PMID:20301582

Identifier: MONDO:0011787
